Organism: Mus musculus
Source: Gene Ontology annotations
Aspect: biological process
Evidence codes: IBA biological aspect of ancestor; IDA direct assay; IEA electronic annotation; IMP mutant phenotype; ISO sequence orthology; ISS sequence or structural similarity

Genes annotated directly (14):
- Adar (adenosine deaminase, RNA-specific): acts upstream of or within, IMP PMID:23622242
- Ago2 (argonaute RISC catalytic subunit 2): acts upstream of or within, IMP PMID:20424607 | involved in, IEA; ISO
- Dicer1 (dicer 1, ribonuclease type III): acts upstream of or within, IMP PMID:15713842; IMP (occurs in fibroblast) PMID:16040801; IMP (occurs in skin) PMID:16462742 | involved in, IMP PMID:20463238; IMP PMID:20805985; IMP PMID:24209619; ISO
- Drosha (drosha, ribonuclease type III): involved in, IEA
- Mdrl (mitochondrial dynamic related lncRNA): acts upstream of or within, IMP (occurs in nucleus) PMID:25057983
- Nup155 (nucleoporin 155): acts upstream of or within positive effect, IMP (has input Mir291a) PMID:31481660; IMP (has input Mir291b) PMID:31481660; IMP (has input Mir293) PMID:31481660; IMP (has input Mir294) PMID:31481660
- Pum1 (pumilio RNA-binding family member 1): involved in, ISS; IBA; IEA; ISO
- Pum2 (pumilio RNA-binding family member 2): involved in, ISS; IBA; ISO
- Rbm3 (RNA binding motif (RNP1, RRM) protein 3): acts upstream of or within, IDA PMID:15684048
- Snip1 (Smad nuclear interacting protein 1): involved in, ISS; IEA; ISO
- Spout1 (SPOUT domain containing methyltransferase 1): involved in, ISS; IBA; IEA; ISO
- Trim71 (tripartite motif-containing 71): involved in, ISS; IEA; ISO
- Zc3h7a (zinc finger CCCH type containing 7 A): involved in, IBA; IEA; ISO
- Zc3h7b (zinc finger CCCH type containing 7B): involved in, IBA; IEA; ISO

Genes annotated directly: involved in, IEA; ISO (5):
- Ago4 (argonaute RISC catalytic subunit 4)
- Ago3 (argonaute RISC catalytic subunit 3)
- Prkra (protein kinase, interferon inducible double stranded RNA dependent activator)
- Ago1 (argonaute RISC catalytic subunit 1)
- Tarbp2 (TARBP2, RISC loading complex RNA binding subunit)

Further genes annotated to more specific terms (16):
Srrt Tut4 Lin28a Pus10 Srsf3 Bcdin3d Ncbp2 Ddx3x Mettl3 BB283400 Hnrnpa2b1 Ncbp1 Lin28b Dgcr8 Ddx5 Tut7

GO term: miRNA processing
A process leading to the generation of a functional miRNA. Includes the cleavage of stem-loop RNA precursors into microRNAs (miRNAs). miRNAs are a class of small RNAs that primarily silence genes by blocking the translation of mRNA transcripts into protein, or by increasing the degradation of non-protein-coding RNA transcripts.
Identifier: GO:0035196
Synonyms: gene silencing by miRNA, production of miRNAs; microRNA biogenesis; microRNA processing; microRNA-mediated gene silencing, production of microRNAs; miRNA maturation; miRNA-mediated gene silencing, production of miRNAs
Parent terms: is a regulatory ncRNA processing
Child terms with annotated genes: primary miRNA processing (12); pre-miRNA processing (14)
